response to cytokinin (GO:0009735)
Arabidopsis thaliana, miEAA, GO Annotations indirect mature

microRNAs (1):
- ath-miR159a
